# Palmar telangiectasia

Organism: Homo sapiens
Source: Human Phenotype Ontology gene annotations

The presence of telangiectases on the skin of palm of hand.

Genes with this phenotype in their diseases (7):
- ACVRL1 (activin A receptor like type 1): telangiectasia, hereditary hemorrhagic, type 2 (OMIM:600376, 8/10)
- GPR35 (G protein-coupled receptor 35): Primary sclerosing cholangitis (ORPHA:171, frequent)
- LBR (lamin B receptor): Reynolds Syndrome (OMIM:613471, 1/1)
- MST1 (macrophage stimulating 1): Primary sclerosing cholangitis (ORPHA:171, frequent)
- SEMA4D (semaphorin 4D): Primary sclerosing cholangitis (ORPHA:171, frequent)
- SOX18 (SRY-box transcription factor 18): Hypotrichosis-lymphedema-telangiectasia-renal defect syndrome (ORPHA:69735, very frequent); hypotrichosis-lymphedema-telangiectasia syndrome (OMIM:607823, 2/4)
- TCF4 (transcription factor 4): Primary sclerosing cholangitis (ORPHA:171, frequent)

Identifier: HP:0100869
Synonyms: Telangiectases of palms and soles; Teleangiectases of palms
Parent terms: is a Abnormal skin morphology of the palm; is a Telangiectasia of the skin
